TG(22:5(7Z,10Z,13Z,16Z,19Z)/20:3n6/22:6(4Z,7Z,10Z,13Z,16Z,19Z))
Homo sapiens, Harmonizome dataset HMDB Metabolites of Enzymes

Link: http://www.hmdb.ca/metabolites/HMDB55859
Set type: metabolite
Association: protein-metabolite associations by manual literature curation
Measurement: association by literature curation

Genes (34):
- CPT1B (carnitine palmitoyltransferase 1B)
- SLC27A1 (solute carrier family 27 member 1)
- CPT2 (carnitine palmitoyltransferase 2)
- APOE (apolipoprotein E)
- PLB1 (phospholipase B1)
- MOGAT3 (monoacylglycerol O-acyltransferase 3)
- LIPG (lipase G, endothelial type)
- LIPF (lipase F, gastric type)
- PNPLA3 (patatin like domain 3, 1-acylglycerol-3-phosphate O-acyltransferase)
- MOGAT2 (monoacylglycerol O-acyltransferase 2)
- LIPC (lipase C, hepatic type)
- DGAT1 (diacylglycerol O-acyltransferase 1)
- MTTP (microsomal triglyceride transfer protein)
- CETP (cholesteryl ester transfer protein)
- LIPA (lipase A, lysosomal acid type)
- LPL (lipoprotein lipase)
- APOA5 (apolipoprotein A5)
- PNLIPRP2 (pancreatic lipase related protein 2 (gene/pseudogene))
- PNLIP (pancreatic lipase)
- DGAT2 (diacylglycerol O-acyltransferase 2)
- CES1 (carboxylesterase 1)
- CD36 (CD36 molecule (CD36 blood group))
- APOB (apolipoprotein B)
- APOA4 (apolipoprotein A4)
- P4HB (prolyl 4-hydroxylase subunit beta)
- MOGAT1 (monoacylglycerol O-acyltransferase 1)
- LIPE (lipase E, hormone sensitive type)
- APOC3 (apolipoprotein C3)
- MGLL (monoglyceride lipase)
- PNLIPRP1 (pancreatic lipase related protein 1)
- CEL (carboxyl ester lipase)
- CPT1A (carnitine palmitoyltransferase 1A)
- PNPLA4 (patatin like domain 4, phospholipase and triacylglycerol lipase)
- APOA1 (apolipoprotein A1)
